Set: Other anemias
Species: Homo sapiens
Database: Enrichr library PheWeb 2019
Set type: genes mapped to variants associated with a trait
Resource: http://pheweb.sph.umich.edu/

Genes (29):
- ACO1 (aconitase 1)
- ADARB2 (adenosine deaminase RNA specific B2 (inactive))
- ANKAR (ankyrin and armadillo repeat containing)
- AP2A2 (adaptor related protein complex 2 subunit alpha 2)
- ARFGEF3 (ARFGEF family member 3)
- CD5 (CD5 molecule)
- CFAP418 (cilia and flagella associated protein 418)
- CTAGE1 (cutaneous T cell lymphoma-associated antigen 1)
- CTNNA2 (catenin alpha 2)
- CYCS (cytochrome c, somatic)
- DAB1 (DAB adaptor protein 1)
- DAOA (D-amino acid oxidase activator)
- DCDC2 (doublecortin domain containing 2)
- GUCY1A2 (guanylate cyclase 1 soluble subunit alpha 2)
- HABP2 (hyaluronan binding protein 2)
- HJURP (Holliday junction recognition protein)
- MRPL39 (mitochondrial ribosomal protein L39)
- NEDD1 (NEDD1 gamma-tubulin ring complex targeting factor)
- OR5K3 (olfactory receptor family 5 subfamily K member 3)
- PEX26 (peroxisomal biogenesis factor 26)
- RGS18 (regulator of G protein signaling 18)
- RNASE2 (ribonuclease A family member 2)
- ROR2 (ROR family WNT receptor 2)
- SPEN (spen family transcriptional repressor)
- SPMIP3 (sperm microtubule inner protein 3)
- TP73 (tumor protein p73)
- VPS37C (VPS37C subunit of ESCRT-I)
- YIPF4 (Yip1 domain family member 4)
- ZNF521 (zinc finger protein 521)
